Organism: Schizosaccharomyces pombe
Source: Gene Ontology annotations
Aspect: cellular component
Evidence codes: IBA biological aspect of ancestor

Genes annotated directly (2):
- mas2 (putative MPP complex alpha subunit Mas2): part of, IBA
- qcr1 (MPP complex beta subunit Qcr1): part of, IBA

GO term: mitochondrial processing peptidase complex
A protein complex consisting of a regulatory subunit (alpha-MPP) and a catalytic subunit (beta-MPP) that catalyzes the release of N-terminal targeting peptides from precursor proteins imported into the mitochondrion.
Identifier: GO:0017087
Parent terms: is a mitochondrial protein-containing complex; is a endopeptidase complex; part of mitochondrial matrix
